# GO0015036 disulfide oxidoreductase activity

Organism: Mus musculus
Source: miEAA, miRWalk GO mature

microRNAs (4):
- mmu-miR-7b-5p
- mmu-miR-758-3p
- mmu-miR-34b-5p
- mmu-miR-24-3p
